# C18orf21

Organism: Homo sapiens
Source: Enrichr library BioPlex 2017
Set type: proteins that physically interact with the named protein or belong to its complex
Resource: http://bioplex.hms.harvard.edu/

Genes (12):
MECP2, POP1, POP4, POP5, POP7, RMP64, RPP14, RPP25, RPP25L, RPP30, RPP38, RPP40
